Regulator (lncRNA or gene): UFC1 (ubiquitin-fold modifier conjugating enzyme 1)
Species: Homo sapiens
Database: LncTarD

Positively regulated targets (1):
- CXCL10 (C-X-C motif chemokine ligand 10): Breast cancer, ceRNA(miR-34a), cell proliferation(+);cell migration(+);cell invasion(+);epithelial to mesenchymal transition(+);apoptosis process(-); PMID 31544897
